L-xylulose reductase (NADPH) activity
Caenorhabditis elegans, Gene Ontology annotations

Catalysis of the reaction: NADP+ + xylitol = L-xylulose + H+ + NADPH.

Identifier: GO:0050038
Parent terms: is a oxidoreductase activity, acting on the CH-OH group of donors, NAD or NADP as acceptor
Aspect: molecular function
Evidence codes: IBA biological aspect of ancestor; IDA direct assay; IEA electronic annotation; ISS sequence or structural similarity

Genes annotated directly (1):
- dhs-21 (L-xylulose reductase): enables, IDA PMID:21477590; IEA; ISS; IBA
